Relations of Homo sapiens ZNF692 in curated interaction databases, through Pathway Commons

ZNF692 interacts with ADCY10 (BioGRID) [PMID 33961781]; ARK2N (IntAct/BioGRID) [PMID 28514442, 33961781]; ASTE1 (IntAct/BioGRID) [PMID 28514442, 33961781]; CEBPZ (IntAct/BioGRID) [PMID 28514442, 33961781]; CLTA (BioGRID) [PMID 35271311]; CRBN (BioGRID) [PMID 30385546]; CSNK2B (BioGRID) [PMID 35271311]; DDX24 (IntAct/BioGRID) [PMID 28514442, 33961781]; DDX27 (IntAct/BioGRID) [PMID 28514442, 33961781]; DDX31 (IntAct/BioGRID) [PMID 28514442, 33961781]; DDX54 (IntAct/BioGRID) [PMID 28514442]; FBXO11 (IntAct/BioGRID) [PMID 28514442, 33961781]; GTPBP4 (IntAct/BioGRID) [PMID 28514442, 33961781]; HIBADH (IntAct/BioGRID) [PMID 28514442, 33961781]; HNRNPH1 (BioGRID) [PMID 26760575]; IFI30 (BioGRID) [PMID 33961781]; IMP4 (IntAct/BioGRID) [PMID 28514442, 33961781]; KAT5 (IntAct/BioGRID) [PMID 32296183]; KBTBD8 (IntAct/BioGRID) [PMID 28514442, 33961781]; KCTD5 (BioGRID) [PMID 33961781]; MGA (IntAct/BioGRID) [PMID 28514442, 33961781]; NOP53 (BioGRID) [PMID 33961781]; NPM1 (BioGRID) [PMID 35271311]; NSD1 (IntAct/BioGRID) [PMID 28514442, 33961781]; NSD2 (IntAct/BioGRID) [PMID 28514442, 33961781].
ZNF692 interacts with POLR1E (IntAct/BioGRID) [PMID 28514442, 33961781]; POP1 (IntAct/BioGRID) [PMID 28514442]; PWP2 (IntAct/BioGRID) [PMID 28514442, 33961781]; RAD18 (IntAct/BioGRID) [PMID 28514442, 33961781]; RARA (BioGRID) [PMID 35271311]; RBM28 (BioGRID) [PMID 33961781]; RBM34 (IntAct/BioGRID) [PMID 28514442]; REXO4 (IntAct/BioGRID) [PMID 28514442, 33961781]; RPF2 (IntAct/BioGRID) [PMID 28514442]; RPL15 (BioGRID) [PMID 33961781]; RPL26L1 (IntAct/BioGRID) [PMID 28514442, 33961781]; RPS26P11 (IntAct/BioGRID) [PMID 28514442, 33961781]; RRP1B (BioGRID) [PMID 33961781]; RRP7A (IntAct/BioGRID) [PMID 28514442]; SPTY2D1 (IntAct/BioGRID) [PMID 28514442, 33961781]; STAT2 (IntAct/BioGRID) [PMID 28514442, 33961781]; TRMT1L (IntAct/BioGRID) [PMID 28514442, 33961781].